Organism: Caenorhabditis elegans
Source: WormBase phenotype annotations

Genes whose perturbation gives this phenotype (1):
- lin-5 (Spindle apparatus protein lin-5): (RNAi) WBPaper00005878

Further genes annotated to more specific terms (18):
- apc-11 (Anaphase-promoting complex subunit 11)
- emb-30 (Abnormal embryogenesis protein 30)
- unc-116 (Kinesin heavy chain)
- aspm-1 (Calponin-homology (CH) domain-containing protein)
- bir-1 (Chromosomal passenger complex protein bir-1)
- klc-2 (Kinesin light chain)
- cmd-1 (Calmodulin;EF-hand domain-containing protein)
- kca-1 (Kinesin Cargo Adaptor)
- sep-1 (Separin homolog sep-1)
- ani-1 (Anillin-like protein 1)
- pbs-2 (Proteasome subunit beta)
- klc-1 (Kinesin light chain)
- mei-2 (Meiotic spindle formation protein 2)
- ppfr-1 (Serine/threonine-protein phosphatase 4 regulatory subunit 1)
- erh-2 (Enhancer of rudimentary homolog 2)
- mel-28 (Protein mel-28)
- air-2 (Aurora/IPL1-related protein kinase 2)
- rbx-1 (RING-box protein 1)

Phenotype: polar body number size early emb
Defects are either seen in the number or size of the polar bodies in the inviable one- to four-cell embryo.
Identifier: WBPhenotype:0001144
Parent terms: is a polar body defective early emb
Child terms with annotated genes: polar body number defective early emb (11); polar body size defective early emb (8)
